Organism: Homo sapiens
Source: Harmonizome dataset PFOCR Pathway Figure Associations 2024
Set type: pathway
Association: protein-pathway associations extracted from figures in published literature
Measurement: association by literature curation

Genes (9):
- NOTCH2 (notch receptor 2)
- NOTCH1 (notch receptor 1)
- HES1 (hes family bHLH transcription factor 1)
- NOTCH4 (notch receptor 4)
- HEY2 (hes related family bHLH transcription factor with YRPW motif 2)
- AR (androgen receptor)
- NOTCH3 (notch receptor 3)
- HEY1 (hes related family bHLH transcription factor with YRPW motif 1)
- HES5 (hes family bHLH transcription factor 5)

Gene list: PMC3152294__F1
Differentiation of the ductal epithelium and smooth muscle in the prostate gland are regulated by the Notch/PTEN-dependent mechanism (Pathway Figure Optical Character Recognition, )
Study: PMC3152294
Link: https://pfocr.wikipathways.org/figures/PMC3152294__F1.html
